pronucleus formation failure early emb WBPhenotype:0001163
Caenorhabditis elegans, WormEnrichr library Phenotypes WormBase 2018

Set type: genes associated with a phenotype

Genes (11):
- klp-10 (pseudo)
- vrk-1 (Serine/threonine-protein kinase VRK1)
- klp-18 (Kinesin motor domain-containing protein)
- top-2 (DNA topoisomerase 2 top-2)
- cin-4 (DNA topoisomerase-like protein cin-4)
- klp-16 (Kinesin motor domain-containing protein)
- npp-9 (Nuclear Pore complex Protein)
- sds-22 (Protein phosphatase 1 regulatory subunit SDS22 homolog)
- such-1 (Suppressor of spindle checkpoint defect 1)
- emb-27 (Cell division cycle protein 16 homolog)
- K08E5.4 (pseudo)
